atypical Gaucher's disease due to saposin C deficiency
Caenorhabditis elegans, Alliance of Genome Resources disease annotations

A Gaucher's disease that has material basis in compound heterozygous mutation in the PSAP gene on chromosome 10q22.1.

Identifier: DOID:0110961
Synonyms: atypical Gaucher disease due to saposin C deficiency; GDSAPC
Parent terms: is a Gaucher's disease
Evidence codes: IEA electronic annotation

Associated genes (2):
- spp-8 (Saposin B-type domain-containing protein): implicated via orthology, IEA based on PSAP (Hsa)
- spp-10 (Saposin B-type domain-containing protein): implicated via orthology, IEA based on PSAP (Hsa)
